# peptidyl-threonine phosphorylation

Organism: Candida albicans SC5314
Source: Gene Ontology annotations
Aspect: biological process
Evidence codes: IMP mutant phenotype

The phosphorylation of peptidyl-threonine to form peptidyl-O-phospho-L-threonine.

Genes annotated directly (1):
- SAK1: acts upstream of or within, IMP PMID:28337802

Identifier: GO:0018107
Parent terms: is a protein phosphorylation
